rescue of stalled cytosolic ribosome
Rattus norvegicus, Gene Ontology annotations

A process of cytosolic translational elongation that takes place when a cytosolic ribosome has stalled during translation, and results in freeing the ribosome from the stalled translation complex.

Identifier: GO:0072344
Parent terms: is a cytoplasmic translational elongation; is a ribosome disassembly
Child terms with annotated genes: CAT tailing (2); protein-RNA covalent cross-linking repair (3); rescue of stalled mitochondrial ribosome (3)
Aspect: biological process
Evidence codes: IBA biological aspect of ancestor; IEA electronic annotation; ISO sequence orthology; ISS sequence or structural similarity

Genes annotated directly (7):
- Ltn1 (listerin E3 ubiquitin protein ligase 1): involved in, IBA; IEA; ISO
- Hbs1l (HBS1-like translational GTPase): involved in, IBA; ISO
- Zfp598 (zinc finger protein 598): involved in, IEA; IBA; ISO
- Rack1 (receptor for activated C kinase 1): involved in, ISS; IBA; ISO
- AABR07064719.2: involved in, IBA; IEA
- Gtpbp2 (GTP binding protein 2): acts upstream of or within, ISO
- Pelo (pelota mRNA surveillance and ribosome rescue factor): involved in, ISS; IBA; IEA; ISO

Genes annotated directly: involved in, ISO (9):
Cdk5rap3, Nemf, Rchy1, Rnf14, Rnf25, Saysd1, Skic2, Tcf25, Trnt1

Genes annotated directly: involved in, IEA; ISO (11):
- Abce1 (ATP binding cassette subfamily E member 1)
- Ascc2 (activating signal cointegrator 1 complex subunit 2)
- Ddrgk1 (DDRGK domain containing 1)
- Eif4e2 (eukaryotic translation initiation factor 4E family member 2)
- Elac1 (elaC ribonuclease Z 1)
- Gcn1 (GCN1 activator of EIF2AK4)
- Gigyf2 (GRB10 interacting GYF protein 2)
- Ptrh1 (peptidyl-tRNA hydrolase 1 homolog)
- Skic3 (SKI3 subunit of superkiller complex)
- Trip4 (thyroid hormone receptor interactor 4)
- Ufsp2 (UFM1-specific peptidase 2)

Genes annotated directly: involved in, ISS; ISO (6):
- Ankzf1 (ankyrin repeat and zinc finger peptidyl tRNA hydrolase 1)
- Ascc3 (activating signal cointegrator 1 complex subunit 3)
- Klhdc10 (kelch domain containing 10)
- Skic8 (SKI8 subunit of superkiller complex)
- Ufl1 (Ufm1-specific ligase 1)
- Usp10 (ubiquitin specific peptidase 10)

Further genes annotated to more specific terms (3):
Mrpl58 Mtres1 Mtrfr
